VENTX (Homo sapiens): relations recorded in curated interaction databases

VENTX interacts with ABHD11 (IntAct/BioGRID) [PMID 32296183]; ACTA2 (BioGRID) [PMID 33961781]; ACTMAP (IntAct/BioGRID) [PMID 32296183]; ADAMTSL4 (IntAct/BioGRID) [PMID 32296183]; ARID5A (IntAct/BioGRID) [PMID 32296183]; ARSA (IntAct/BioGRID) [PMID 32296183]; ASXL1 (BioGRID) [PMID 32683582]; ATXN7L1 (BioGRID) [PMID 32296183]; BATF2 (IntAct/BioGRID) [PMID 32296183]; BHLHE40 (IntAct/BioGRID) [PMID 32296183]; C10orf55 (IntAct/BioGRID) [PMID 32296183]; C1orf94 (IntAct/BioGRID) [PMID 25416956, 31515488]; C6orf15 (IntAct/BioGRID) [PMID 32296183]; CEACAM6 (IntAct/BioGRID) [PMID 32296183]; CERCAM (IntAct/BioGRID) [PMID 32296183]; CES1 (IntAct/BioGRID) [PMID 32296183]; CFP (IntAct/BioGRID) [PMID 32296183]; CREM (IntAct/BioGRID) [PMID 32296183]; CSN3 (IntAct/BioGRID) [PMID 32296183]; CTAG1A (IntAct/BioGRID) [PMID 32296183]; CTAG1B (IntAct/BioGRID) [PMID 32296183]; CYSRT1 (IntAct/BioGRID) [PMID 32296183]; DAB1 (IntAct/BioGRID) [PMID 25416956, 31515488]; DAZAP2 (IntAct/BioGRID) [PMID 32296183]; ENOSF1 (BioGRID) [PMID 33961781].
VENTX interacts with FAM168B (IntAct/BioGRID) [PMID 32296183]; FAM86C1P (IntAct/BioGRID) [PMID 32296183]; GLIS2 (IntAct/BioGRID) [PMID 32296183]; HOXC8 (IntAct/BioGRID) [PMID 32296183]; HYPK (BioGRID) [PMID 32296183]; INTS11 (IntAct/BioGRID) [PMID 32296183]; IRF9 (IntAct/BioGRID) [PMID 20211142]; ITIH6 (IntAct/BioGRID) [PMID 32296183]; KRT34 (IntAct/BioGRID) [PMID 32296183]; KRTAP10-8 (IntAct/BioGRID) [PMID 32296183]; KRTAP11-1 (IntAct/BioGRID) [PMID 32296183]; KRTAP12-2 (IntAct/BioGRID) [PMID 25416956, 32296183]; KRTAP12-4 (IntAct/BioGRID) [PMID 25416956, 31515488]; KRTAP13-1 (BioGRID) [PMID 32296183]; KRTAP19-1 (IntAct/BioGRID) [PMID 32296183]; KRTAP19-2 (IntAct/BioGRID) [PMID 32296183]; KRTAP19-6 (IntAct/BioGRID) [PMID 32296183]; KRTAP19-7 (IntAct/BioGRID) [PMID 32296183]; KRTAP21-2 (IntAct/BioGRID) [PMID 32296183]; KRTAP22-1 (BioGRID) [PMID 32296183]; KRTAP26-1 (IntAct/BioGRID) [PMID 32296183]; KRTAP3-1 (IntAct/BioGRID) [PMID 32296183]; KRTAP3-3 (IntAct/BioGRID) [PMID 32296183]; KRTAP6-1 (IntAct/BioGRID) [PMID 32296183]; KRTAP6-2 (IntAct/BioGRID) [PMID 32296183].
VENTX interacts with KRTAP6-3 (BioGRID) [PMID 32296183]; KRTAP8-1 (IntAct/BioGRID) [PMID 32296183]; LITAF (IntAct/BioGRID) [PMID 32296183]; LYG1 (IntAct/BioGRID) [PMID 32296183]; MAGED1 (IntAct/BioGRID) [PMID 32296183]; MIEN1 (IntAct/BioGRID) [PMID 32296183]; ODAM (IntAct/BioGRID) [PMID 32296183]; PLA2G2F (IntAct/BioGRID) [PMID 32296183]; PLEKHB1 (IntAct/BioGRID) [PMID 32296183]; POU6F2 (IntAct/BioGRID) [PMID 32296183]; PRR20A (BioGRID) [PMID 32296183]; PRR20B (BioGRID) [PMID 32296183]; PRR20C (BioGRID) [PMID 32296183]; PRR20D (IntAct/BioGRID) [PMID 32296183]; PRR20E (BioGRID) [PMID 32296183]; RBFOX1 (IntAct/BioGRID) [PMID 32296183]; RBPMS (IntAct/BioGRID) [PMID 25416956, 27107012, 31515488]; RHOXF2 (IntAct/BioGRID) [PMID 32296183]; RNF144B (BioGRID) [PMID 32296183]; RNF4 (IntAct/BioGRID) [PMID 32296183]; ROR2 (IntAct/BioGRID) [PMID 32296183]; RSKR (IntAct/BioGRID) [PMID 32296183]; SLC15A2 (IntAct/BioGRID) [PMID 32296183]; SMUG1 (IntAct/BioGRID) [PMID 32296183]; SOX14 (IntAct/BioGRID) [PMID 32296183].
VENTX interacts with SPRY4 (IntAct/BioGRID) [PMID 32296183]; SYNGAP1 (IntAct/BioGRID) [PMID 32296183]; TBX15 (IntAct/BioGRID) [PMID 25416956, 31515488]; TBX19 (IntAct/BioGRID) [PMID 32296183]; TBX22 (IntAct/BioGRID) [PMID 25416956, 32296183]; TEKT5 (IntAct/BioGRID) [PMID 32296183]; TLE1 (IntAct/BioGRID) [PMID 20211142, 28514442, 33961781]; TLE2 (IntAct/BioGRID) [PMID 20211142]; TLE3 (IntAct/BioGRID) [PMID 28514442, 33961781]; TLE4 (IntAct/BioGRID) [PMID 28514442, 33961781]; TLE5 (IntAct/BioGRID) [PMID 28514442, 33961781]; TMBIM4 (IntAct/BioGRID) [PMID 32296183]; TMEM42 (IntAct/BioGRID) [PMID 32296183]; TRIP13 (IntAct/BioGRID) [PMID 32296183]; TSC1 (IntAct/BioGRID) [PMID 32296183]; UBAP2 (IntAct/BioGRID) [PMID 32296183]; UBE2I (BioGRID) [PMID 32296183]; UBQLN2 (IntAct/BioGRID) [PMID 32296183]; USP54 (IntAct/BioGRID) [PMID 32296183]; VAC14 (IntAct/BioGRID) [PMID 32296183]; VHLL (IntAct/BioGRID) [PMID 32296183]; WWOX (IntAct/BioGRID) [PMID 32296183]; YPEL3 (BioGRID) [PMID 32296183]; YTHDC1 (BioGRID) [PMID 34048709]; ZBTB32 (IntAct/BioGRID) [PMID 32296183].
VENTX interacts with ZNF34 (BioGRID) [PMID 32296183].